# Highly arched eyebrow

Organism: Homo sapiens
Source: Human Phenotype Ontology gene annotations

Increased height of the central portion of the eyebrow, forming a crescent, semicircular, or inverted U shape.

Genes with this phenotype in their diseases (226):
- SMC1A: Cornelia de Lange syndrome 2 (OMIM:300590); developmental and epileptic encephalopathy, 85, with or without midline brain defects (OMIM:301044, 1/1); Cornelia de Lange syndrome (ORPHA:199, very frequent)
- HYLS1: Isolated Joubert syndrome (ORPHA:475, occasional)
- KAT6A: autosomal dominant intellectual disability-craniofacial anomalies-cardiac defects syndrome (OMIM:616268, 5/5)
- ASXL2: Shashi-Pena syndrome (OMIM:617190, 5/6)
- ZBTB18 (zinc finger and BTB domain containing 18): intellectual developmental disorder, autosomal dominant 22 (OMIM:612337, 1/1)
- PIGV: hyperphosphatasia with impaired intellectual development syndrome 1 (OMIM:239300); Hyperphosphatasia-intellectual disability syndrome (ORPHA:247262, occasional)
- CPLANE1: Isolated Joubert syndrome (ORPHA:475, occasional); Orofaciodigital syndrome type 6 (ORPHA:2754, occasional)
- GJA5: chromosome 1q21.1 deletion syndrome (OMIM:612474, 1/21)
- TBCK: hypotonia, infantile, with psychomotor retardation and characteristic facies 3 (OMIM:616900, 9/12)
- HNRNPH1: neurodevelopmental disorder with craniofacial dysmorphism and skeletal defects (OMIM:620083, 1/1)
- CDK13: congenital heart defects, dysmorphic facial features, and intellectual developmental disorder (OMIM:617360, 1/7)
- LMX1B: 9q33.3q34.11 microdeletion syndrome (ORPHA:495818, frequent)
- MED27: neurodevelopmental disorder with spasticity, cataracts, and cerebellar hypoplasia (OMIM:619286, 1/14)
- COX7B: linear skin defects with multiple congenital anomalies 2 (OMIM:300887, occasional)
- TCTN2: Isolated Joubert syndrome (ORPHA:475, occasional)
- CRKL: Distal 22q11.2 microdeletion syndrome (ORPHA:261330, very frequent)
- ROBO1: neurooculorenal syndrome (OMIM:620305, 1/1)
- FLNA: Melnick-Needles syndrome (OMIM:309350, 2/2)
- ZNF462: Weiss-Kruszka Syndrome (ORPHA:502430, frequent); Weiss-Kruszka syndrome (OMIM:618619, 12/24)
- B9D1: Isolated Joubert syndrome (ORPHA:475, occasional)
- WASHC4: intellectual developmental disorder, autosomal recessive 43 (OMIM:615817, 1/2)
- TASP1: Suleiman-El-Hattab syndrome (OMIM:618950, 4/4)
- KCNK9: Birk-Barel syndrome (ORPHA:166108, frequent); Birk-Barel syndrome (OMIM:612292)
- HDAC8: Cornelia de Lange syndrome 5 (OMIM:300882, 5/5); Cornelia de Lange syndrome (ORPHA:199, very frequent)
- KIF7: Orofaciodigital syndrome type 6 (ORPHA:2754, occasional)
- BRD4: Cornelia de Lange syndrome 6 (OMIM:620568, 10/12); Cornelia de Lange syndrome (ORPHA:199, very frequent)
- PIGY: Hyperphosphatasia-intellectual disability syndrome (ORPHA:247262, occasional)
- KIAA0586: Isolated Joubert syndrome (ORPHA:475, occasional)
- FBXO11: intellectual developmental disorder with dysmorphic facies and behavioral abnormalities (OMIM:618089, 1/20)
- LETM1: Wolf-Hirschhorn syndrome (ORPHA:280, very frequent); Wolf-Hirschhorn syndrome (OMIM:194190, frequent)
- TFAP2B: Char syndrome (OMIM:169100)
- OFD1: Isolated Joubert syndrome (ORPHA:475, occasional); Orofaciodigital syndrome type 6 (ORPHA:2754, occasional)
- FBXO31: intellectual developmental disorder, autosomal recessive 45 (OMIM:615979, 1/5)
- STAG2: Xq25 microduplication syndrome (ORPHA:521258, frequent)
- KMT2D: Kabuki syndrome (ORPHA:2322, very frequent); Kabuki syndrome 1 (OMIM:147920, 22/30)
- CSPP1: Isolated Joubert syndrome (ORPHA:475, occasional)
- TBX4: 17q23.1q23.2 microdeletion syndrome (ORPHA:261279, occasional)
- OTUD6B: intellectual developmental disorder with dysmorphic facies, seizures, and distal limb anomalies (OMIM:617452, 3/12); Early-onset seizures-distal limb anomalies-facial dysmorphism-global developmental delay syndrome (ORPHA:505237, frequent)
- TMEM218: Isolated Joubert syndrome (ORPHA:475, occasional)
- FREM1: Non-syndromic metopic craniosynostosis (ORPHA:3366, frequent)
- STXBP1: 9q33.3q34.11 microdeletion syndrome (ORPHA:495818, frequent)
- GJA8: chromosome 1q21.1 deletion syndrome (OMIM:612474, 1/21)
- ESCO2: Juberg-Hayward Syndrome (OMIM:216100); Juberg-Hayward syndrome (ORPHA:2319, frequent)
- WDR83OS: neurodevelopmental disorder with variable familial hypercholanemia (OMIM:621016, 5/12)
- CBY1: Isolated Joubert syndrome (ORPHA:475, occasional)
- FAM20C: lethal osteosclerotic bone dysplasia (OMIM:259775, occasional)
- MDGA2: developmental and epileptic encephalopathy 122 (OMIM:621608, 7/8)
- RHOBTB2: developmental and epileptic encephalopathy, 64 (OMIM:618004, 1/10)
- EP300: Rubinstein-Taybi syndrome due to EP300 haploinsufficiency (OMIM:613684, 3/3); Rubinstein-Taybi syndrome due to EP300 haploinsufficiency (ORPHA:353284, very frequent); Rubinstein-Taybi syndrome due to CREBBP mutations (OMIM:180849, 7/7)
- WHCR: Wolf-Hirschhorn syndrome (OMIM:194190, frequent)
- IGF1R: growth delay due to insulin-like growth factor I resistance (OMIM:270450)
- SPEN (spen family transcriptional repressor): Radio-Tartaglia syndrome (OMIM:619312, 5/32)
- MEGF8: MEGF8-related Carpenter syndrome (OMIM:614976, 2/5)
- SUFU: Isolated Joubert syndrome (ORPHA:475, occasional)
- RPS6KA3: Coffin-Lowry syndrome (OMIM:303600)
- ARL3: Isolated Joubert syndrome (ORPHA:475, occasional); Joubert syndrome 35 (OMIM:618161)
- SMPD4: neurodevelopmental disorder with microcephaly, arthrogryposis, and structural brain anomalies (OMIM:618622, 2/21)
- FAR1: fatty acyl-CoA reductase 1 deficiency (OMIM:616154, 1/3); Fatty acyl-CoA reductase 1 deficiency (ORPHA:438178, occasional)
- ARMC9 (armadillo repeat containing 9): Isolated Joubert syndrome (ORPHA:475, occasional)
- ZNF423: Joubert syndrome with oculorenal defect (ORPHA:2318, occasional)
- UGP2: developmental and epileptic encephalopathy, 83 (OMIM:618744, 4/14)
- RUSC2 (RUN and SH3 domain containing 2): intellectual developmental disorder, autosomal recessive 61 (OMIM:617773)
- TCTN3: Isolated Joubert syndrome (ORPHA:475, occasional); Orofaciodigital syndrome type 6 (ORPHA:2754, occasional)
- NEUROG1: cranial dysinnervation disorder, congenital, with absent corneal reflex and developmental delay (OMIM:620469, 3/3)
- PIGW: Hyperphosphatasia-intellectual disability syndrome (ORPHA:247262, occasional)
- ECEL1: distal arthrogryposis type 5D (OMIM:615065)
- MAPK1: Distal 22q11.2 microdeletion syndrome (ORPHA:261330, very frequent); Noonan syndrome 13 (OMIM:619087, 1/7)
- ACBD6: neurodevelopmental disorder with progressive movement abnormalities (OMIM:620785, 1/45)
- MASP1: 3MC syndrome 1 (OMIM:257920, 9/9); 3MC syndrome (ORPHA:293843, very frequent)
- MKS1: Joubert syndrome with ocular anomaly (ORPHA:220493, occasional); Isolated Joubert syndrome (ORPHA:475, occasional); Joubert syndrome 28 (OMIM:617121, 1/2)
- CEP295: Seckel syndrome 11 (OMIM:620767, 4/4)
- COLEC10 (collectin subfamily member 10): 3MC syndrome 3 (OMIM:248340, 4/7); 3MC syndrome (ORPHA:293843, very frequent)
- TMEM237: Joubert syndrome with renal defect (ORPHA:220497, occasional); Isolated Joubert syndrome (ORPHA:475, occasional); Joubert syndrome 14 (OMIM:614424); 1 more
- TRIO: intellectual developmental disorder, autosomal dominant 63, with macrocephaly (OMIM:618825, 2/7)
- NPHP1: Joubert syndrome with renal defect (ORPHA:220497, occasional)
- ADAT3 (adenosine deaminase tRNA specific 3): Intellectual disability-strabismus syndrome (ORPHA:363528, occasional)
- PIGS: glycosylphosphatidylinositol biosynthesis defect 18 (OMIM:618143, 4/4)
- ASXL3: Bainbridge-Ropers syndrome (OMIM:615485, 5/7); Bainbridge-Ropers syndrome (ORPHA:352577, occasional)
- CDC42BPB: Chilton-Okur-Chung neurodevelopmental syndrome (OMIM:619841, 1/14)
- ERMARD: 6q terminal deletion syndrome (ORPHA:75857, occasional)
- NUP188: sandestig-stefanova syndrome (OMIM:618804, 2/2)
- CEP120: Joubert syndrome with ocular anomaly (ORPHA:220493, occasional); Isolated Joubert syndrome (ORPHA:475, occasional)
- FOXL2: Blepharophimosis-ptosis-epicanthus inversus syndrome plus (ORPHA:572333, occasional); blepharophimosis, ptosis, and epicanthus inversus syndrome (OMIM:110100)
- TMEM231: Joubert syndrome with oculorenal defect (ORPHA:2318, occasional); Orofaciodigital syndrome type 6 (ORPHA:2754, occasional)
- SEPHS1: Ververi-Brady syndrome 2 (OMIM:621325, 1/5)
- SGSM3 (small G protein signaling modulator 3): autosomal recessive intellectual developmental disorder 84 (OMIM:620401, 1/13)
- B9D2 (B9 domain containing 2): Isolated Joubert syndrome (ORPHA:475, occasional)
- SETD2: Rabin-Pappas syndrome (OMIM:620155, 11/12)
- PLAA: neurodevelopmental disorder with progressive microcephaly, spasticity, and brain anomalies (OMIM:617527, 1/7)
- ASPM: microcephaly 5, primary, autosomal recessive (OMIM:608716)
- PPP1CB: Noonan syndrome-like disorder with loose anagen hair 2 (OMIM:617506, 1/8)
- ACTB: Baraitser-Winter syndrome 1 (OMIM:243310, occasional); Baraitser-Winter cerebrofrontofacial syndrome (ORPHA:2995, very frequent)
- ESAM: neurodevelopmental disorder with intracranial hemorrhage, seizures, and spasticity (OMIM:620371, 5/5)
- PGAP3: Hyperphosphatasia-intellectual disability syndrome (ORPHA:247262, occasional)
- CHST3: spondyloepiphyseal dysplasia with congenital joint dislocations (OMIM:143095, frequent); CHST3-related skeletal dysplasia (ORPHA:263463, frequent)
- CEP41: Joubert syndrome with ocular anomaly (ORPHA:220493, occasional); Isolated Joubert syndrome (ORPHA:475, occasional)
- MAN2C1: congenital disorder of deglycosylation 2 (OMIM:619775, 2/5)
- H4C11: Tessadori-van Haaften neurodevelopmental syndrome 2 (OMIM:619759, 1/1)
- LTBP1: cutis laxa, autosomal recessive, type 2E (OMIM:619451, 6/8)
- ARL13B (ARF like GTPase 13B): Isolated Joubert syndrome (ORPHA:475, occasional)
- HSPA9: even-plus syndrome (OMIM:616854)
- TCTN1: Isolated Joubert syndrome (ORPHA:475, occasional)
- KDM2B: neurodevelopmental disorder with congenital cardiac defects and variable renal and ocular abnormalities (OMIM:621474, 2/9)
- CEP104: Isolated Joubert syndrome (ORPHA:475, occasional)
- CPLX1: Wolf-Hirschhorn syndrome (ORPHA:280, very frequent); Wolf-Hirschhorn syndrome (OMIM:194190, frequent); developmental and epileptic encephalopathy, 63 (OMIM:617976, 2/3)
- SMAD4 (SMAD family member 4): Myhre syndrome (OMIM:139210, 1/1)
- NIPBL (NIPBL cohesin loading factor): Cornelia de Lange syndrome 1 (OMIM:122470, 36/38); Cornelia de Lange syndrome (ORPHA:199, very frequent)
- TTC5: neurodevelopmental disorder with cerebral atrophy and variable facial dysmorphism (OMIM:619244, 1/8)
- GAD1: developmental and epileptic encephalopathy 89 (OMIM:619124, 1/11)
- RNF2: Luo-Schoch-Yamamoto syndrome (OMIM:619460, 1/2)
- CLCN6: neuronal ceroid lipofuscinosis 15 (OMIM:619173, 1/3)
- SUPT16H: 14q11.2 microduplication syndrome (ORPHA:261229, occasional)
- PUF60: 8q24.3 microdeletion syndrome (ORPHA:508488, occasional)
- CDH11 (cadherin 11): Branchioskeletogenital syndrome (ORPHA:1299, very frequent)
- CREBBP: Rubinstein-Taybi syndrome due to CREBBP mutations (OMIM:180849, 7/7); Menke-Hennekam syndrome (ORPHA:592574, frequent); Rubinstein-Taybi syndrome due to CREBBP mutations (ORPHA:353277, very frequent)
- NELFA: Wolf-Hirschhorn syndrome (ORPHA:280, very frequent)
- AFG2A: Microcephaly-intellectual disability-sensorineural hearing loss-epilepsy-abnormal muscle tone syndrome (ORPHA:457351, occasional)
- NCAPG2: Khan-Khan-Katsanis syndrome (OMIM:618460, 1/2)
- KDM6A: Kabuki syndrome (ORPHA:2322, very frequent); Kabuki syndrome 2 (OMIM:300867, 1/3); Kabuki syndrome 1 (OMIM:147920, 22/30)
- MEIS2: cardiac malformation, cleft lip/palate, microcephaly, and digital anomalies (OMIM:600987, 1/1)
- SPECC1L: SPECC1L-related hypertelorism syndrome (ORPHA:1519, very frequent); Teebi hypertelorism syndrome 1 (OMIM:145420)
- KIAA0753: Isolated Joubert syndrome (ORPHA:475, occasional); Orofaciodigital syndrome type 6 (ORPHA:2754, occasional)
- KDM1A: palatal anomalies-widely spaced teeth-facial dysmorphism-developmental delay syndrome (OMIM:616728)
- RAD21: Cornelia de Lange syndrome 4 (OMIM:614701, 1/2); Cornelia de Lange syndrome (ORPHA:199, very frequent)
- FAM149B1: Joubert syndrome 36 (OMIM:618763, 1/4); Orofaciodigital syndrome type 6 (ORPHA:2754, occasional)
- KIFBP (kinesin family binding protein): Goldberg-Shprintzen syndrome (OMIM:609460)
- PGAP2: Hyperphosphatasia-intellectual disability syndrome (ORPHA:247262, occasional)
- KATNIP: Isolated Joubert syndrome (ORPHA:475, occasional)
- CAMK2G: intellectual developmental disorder 59 (OMIM:618522, 1/1)
- NAV3: neurodevelopmental disorder with poor or absent speech, dysmorphic facies, and behavioral abnormalities (OMIM:621182, 1/1)
- CTCF: CTCF-related neurodevelopmental disorder (OMIM:615502, 3/46); CTCF-related neurodevelopmental disorder (ORPHA:363611, occasional)
- CEP290: Joubert syndrome with oculorenal defect (ORPHA:2318, occasional)
- NAA80: auroneurodental syndrome (OMIM:620830, 2/2)
- ACTG1: Baraitser-winter syndrome 2 (OMIM:614583, 7/7); Baraitser-Winter cerebrofrontofacial syndrome (ORPHA:2995, very frequent)
- NSD2 (nuclear receptor binding SET domain protein 2): Wolf-Hirschhorn syndrome (ORPHA:280, very frequent); Wolf-Hirschhorn syndrome (OMIM:194190, frequent); Rauch-Steindl syndrome (OMIM:619695, 2/3)
- CLP1: pontocerebellar hypoplasia type 10 (OMIM:615803, 2/2); Pontocerebellar hypoplasia type 10 (ORPHA:411493, frequent)
- ZEB2: Mowat-Wilson syndrome due to a ZEB2 point mutation (ORPHA:261552, very rare)
- C12orf57: temtamy syndrome (OMIM:218340)
- ZSWIM6: neurodevelopmental disorder with movement abnormalities, abnormal gait, and autistic features (OMIM:617865)
- PRR12: neuroocular syndrome 1 (OMIM:619539, 1/3)
- ZFX: intellectual developmental disorder, X-linked, syndromic 37 (OMIM:301118, 1/18)
- VPS35L: Ritscher-Schinzel syndrome 3 (OMIM:619135, 2/2)
- PGAP1: intellectual disability, autosomal recessive 42 (OMIM:615802, 1/1)
- PIGL: Hyperphosphatasia-intellectual disability syndrome (ORPHA:247262, occasional); CHIME syndrome (OMIM:280000, 1/2)
- SEMA3E: CHARGE syndrome (ORPHA:138, occasional)
- FGFR1: Non-syndromic metopic craniosynostosis (ORPHA:3366, frequent)
- TOPORS: Orofaciodigital syndrome type 6 (ORPHA:2754, occasional)
- MN1: CEBALID syndrome (OMIM:618774, 2/3)
- PIGO: Hyperphosphatasia-intellectual disability syndrome (ORPHA:247262, occasional)
- TMEM94: intellectual developmental disorder with cardiac defects and dysmorphic facies (OMIM:618316, 10/10)
- CHD8: 14q11.2 microduplication syndrome (ORPHA:261229, occasional)
- STRADA: Polyhydramnios-megalencephaly-symptomatic epilepsy syndrome (ORPHA:500533, occasional)
- MAU2: Cornelia de Lange syndrome (ORPHA:199, very frequent); Cornelia de Lange syndrome 7 (OMIM:621570, 9/20)
- SZT2: developmental and epileptic encephalopathy, 18 (OMIM:615476)
- ANKRD11: 16q24.3 microdeletion syndrome (ORPHA:261250, occasional)
- PIBF1: Isolated Joubert syndrome (ORPHA:475, occasional)
- AHI1: Joubert syndrome with ocular anomaly (ORPHA:220493, occasional); Isolated Joubert syndrome (ORPHA:475, occasional); Joubert syndrome 3 (OMIM:608629)
- SV2A: developmental and epileptic encephalopathy 113 (OMIM:620772, 1/2)
- H4C9: Tessadori-Van Haaften neurodevelopmental syndrome 4 (OMIM:619951, 1/3)
- IFT74: Isolated Joubert syndrome (ORPHA:475, occasional)
- RAP1GDS1: Alfadhel syndrome (OMIM:620655, 3/3)
- TMCO1: craniofacial dysmorphism, skeletal anomalies, and impaired intellectual development 1 (OMIM:213980, 11/11)
- NECTIN1: Cleft lip/palate-ectodermal dysplasia syndrome (ORPHA:3253, frequent)
- MADD: neurodevelopmental disorder with dysmorphic facies, impaired speech, and hypotonia (OMIM:619005, 2/9)
- HDAC4: 2q37 microdeletion syndrome (ORPHA:1001, frequent); 2q37 microdeletion syndrome (OMIM:600430)
- JKAMP: neurodevelopmental disorder with seizures and impaired intellectual and language development (OMIM:621533, 2/2)
- PIGG: Wolf-Hirschhorn syndrome (ORPHA:280, very frequent)
- CTU2: microcephaly, facial dysmorphism, renal agenesis, and ambiguous genitalia syndrome (OMIM:618142)
- MBD5: 2q23.1 microdeletion syndrome (ORPHA:228402, frequent); intellectual developmental disorder, autosomal dominant 1 (OMIM:156200)
- MESD: osteogenesis imperfecta, type 20 (OMIM:618644, 2/5)
- TMEM216: Joubert syndrome with oculorenal defect (ORPHA:2318, occasional); Orofaciodigital syndrome type 6 (ORPHA:2754, occasional)
- CSNK2A1: Okur-Chung neurodevelopmental syndrome (OMIM:617062, 2/5)
- ATXN7L3: Harel-Tora neurodevelopmental syndrome (OMIM:621377, 3/9)
- SLC45A1 (solute carrier family 45 member 1): intellectual developmental disorder with neuropsychiatric features (OMIM:617532)
- RAC1: intellectual developmental disorder, autosomal dominant 48 (OMIM:617751); Microcephaly-corpus callosum and cerebellar vermis hypoplasia-facial dysmorphism-intellectual disability syndrome (ORPHA:500159, occasional)
- NFIX: Marshall-Smith syndrome (OMIM:602535, 1/2)
- TRRAP: developmental delay with or without dysmorphic facies and autism (OMIM:618454)
- INPP5E: Joubert syndrome with ocular anomaly (ORPHA:220493, occasional); Isolated Joubert syndrome (ORPHA:475, occasional); Joubert syndrome 1 (OMIM:213300); 1 more
- POGZ: intellectual disability-microcephaly-strabismus-behavioral abnormalities syndrome (OMIM:616364, 10/21)
- ERI1: Hoxha-Aliu syndrome (OMIM:620662, 1/1)
- TWIST2: Focal facial dermal dysplasia type III (ORPHA:1807, frequent)
- TOP2B: B-cell immunodeficiency, distal limb anomalies, and urogenital malformations (OMIM:609296, 3/3)
- BORCS8: neurodegeneration, infantile-onset, with optic atrophy and brain abnormalities (OMIM:620987, 4/4)
- AUTS2: Autism spectrum disorder due to AUTS2 deficiency (ORPHA:352490, frequent); autism spectrum disorder due to AUTS2 deficiency (OMIM:615834, 9/23)
- PACS1: Schuurs-Hoeijmakers syndrome (OMIM:615009); Schuurs-Hoeijmakers syndrome (ORPHA:329224, frequent)
- TMEM138: Joubert syndrome with oculorenal defect (ORPHA:2318, occasional)
- CDC42: Takenouchi-Kosaki syndrome (OMIM:616737, 2/2); Takenouchi-Kosaki syndrome (ORPHA:487796, occasional)
- TOGARAM1: Isolated Joubert syndrome (ORPHA:475, occasional)
- AFF4: Cognitive impairment-coarse facies-heart defects-obesity-pulmonary involvement-short stature-skeletal dysplasia syndrome (ORPHA:444077, very frequent)
- EHMT1: Kleefstra syndrome due to 9q34 microdeletion (ORPHA:96147, very frequent)
- DDX6: intellectual developmental disorder with impaired language and dysmorphic facies (OMIM:618653, 2/4)
- RPGRIP1L: Joubert syndrome with renal defect (ORPHA:220497, occasional); Joubert syndrome with hepatic defect (ORPHA:1454, occasional)
- TAF4: intellectual developmental disorder, autosomal dominant 73 (OMIM:620450, 5/5)
- COLEC11: 3MC syndrome 2 (OMIM:265050, 10/10); 3MC syndrome (ORPHA:293843, very frequent)
- TGDS: Pierre-Robin sequence-Manzke dysostosis-clinodactyly of the index finger syndrome (ORPHA:1388, frequent)
- SHMT2: neurodevelopmental disorder with cardiomyopathy, spasticity, and brain abnormalities (OMIM:619121, 3/5)
- BCOR: Oculofaciocardiodental syndrome (ORPHA:2712, occasional)
- SMARCA2: blepharophimosis-impaired intellectual development syndrome (OMIM:619293, 10/14); Nicolaides-Baraitser syndrome (ORPHA:3051, frequent)
- CHSY1: temtamy preaxial brachydactyly syndrome (OMIM:605282)
- PPP2R3C (protein phosphatase 2 regulatory subunit B''gamma): gonadal dysgenesis, dysmorphic facies, retinal dystrophy, and myopathy (OMIM:618419, 4/4)
- MAN2B1: Alpha-mannosidosis, infantile form (ORPHA:309282, occasional)
- CYFIP2: developmental and epileptic encephalopathy, 65 (OMIM:618008, 2/4)
- CTBP1: Wolf-Hirschhorn syndrome (ORPHA:280, very frequent); Wolf-Hirschhorn syndrome (OMIM:194190, frequent)
- TCP1: intellectual developmental disorder with polymicrogyria and seizures (OMIM:621021, 1/1)
- SOX11: intellectual developmental disorder with microcephaly and with or without ocular malformations or hypogonadotropic hypogonadism (OMIM:615866, 1/2)
- CASK: X-linked intellectual disability, Najm type (ORPHA:163937, frequent)
- PDE6D: Isolated Joubert syndrome (ORPHA:475, occasional); Orofaciodigital syndrome type 6 (ORPHA:2754, occasional)
- TAF6: Alazami-Yuan syndrome (OMIM:617126, 1/4)
- KMT2A: Wiedemann-Steiner syndrome (OMIM:605130, 4/6)
- CHD7: CHARGE syndrome (ORPHA:138, occasional)
- CC2D2A (coiled-coil and C2 domain containing 2A): Joubert syndrome with oculorenal defect (ORPHA:2318, occasional); Joubert syndrome with hepatic defect (ORPHA:1454, occasional)
- TMEM67: Isolated Joubert syndrome (ORPHA:475, occasional); Joubert syndrome with hepatic defect (ORPHA:1454, occasional)
- FRMD4A: Severe intellectual disability-corpus callosum agenesis-facial dysmorphism-cerebellar ataxia syndrome (ORPHA:466688, frequent)
- PTPRF: breasts and/or nipples, aplasia or hypoplasia of, 2 (OMIM:616001, 2/3)
- CBL: CBL-related disorder (OMIM:613563, 1/3)
- PUS7: intellectual developmental disorder with abnormal behavior, microcephaly, and short stature (OMIM:618342, 1/3)
- LRPPRC: congenital lactic acidosis, Saguenay-Lac-Saint-Jean type (OMIM:220111)
- BICRA: Coffin-Siris syndrome 12 (OMIM:619325, 3/12)
- RBSN: Kariminejad neurodevelopmental syndrome (OMIM:620937, 3/3)
- SMC3: Cornelia de Lange syndrome 3 (OMIM:610759, 17/18); Cornelia de Lange syndrome (ORPHA:199, very frequent)
- MAN1B1: Rafiq syndrome (OMIM:614202, 2/10)
- SPOP: neurodevelopmental disorder with microcephaly and dysmorphic facies (OMIM:618828, 2/2)
- BCR: Distal 22q11.2 microdeletion syndrome (ORPHA:261330, very frequent)
- FGFRL1: Wolf-Hirschhorn syndrome (OMIM:194190, frequent)
- KCNH1: Zimmermann-Laband syndrome 1 (OMIM:135500, 2/6)
- RPS23 (ribosomal protein S23): brachycephaly, trichomegaly, and developmental delay (OMIM:617412, 1/2)

Genes in whose patients this phenotype was looked for and not seen (1):
- SETD2 : autosomal dominant intellectual developmental disorder 70 (OMIM:620157, 0/3)

Identifier: HP:0002553
Synonyms: Arched eyebrows; Broad, arched eyebrows; High, rounded eyebrows; High-arched eyebrows; Thick, flared eyebrows
Parent terms: is a Abnormal eyebrow morphology
